# dephospho-CoA kinase activity

Organism: Xenopus laevis
Source: Gene Ontology annotations
Aspect: molecular function
Evidence codes: IEA electronic annotation

Catalysis of the reaction: 3'-dephospho-CoA + ATP = ADP + CoA + 2 H+.

Genes annotated directly (3):
- dcakd.S (dephospho-CoA kinase domain containing S homeolog): enables, IEA
- dcakd.L (dephospho-CoA kinase domain containing L homeolog): enables, IEA
- coasy.L (Coenzyme A synthase L homeolog): enables, IEA

Identifier: GO:0004140
Parent terms: is a kinase activity; is a phosphotransferase activity, alcohol group as acceptor
